MYB73 binding targets (part 2 of 2)
Arabidopsis thaliana, Plant Cistrome DAP-seq (O'Malley et al. 2016)

Family: MYB
Product: myb domain protein 73
GEO sample: GSM1925470
Assay: DAP-seq on native, methylated leaf genomic DNA
Peaks: 9380
Target rule: peak summit from 1,000 bp upstream to 200 bp downstream of the gene start

Genes with a peak near their start, continued:
NF-YC7, SCPL15, AT3G62180, AT1G44890, AT5G49665, AT1G42480, ATK2, NS2, EDA18, AT4G18070, AT2G14710, AT1G35890, AT1G14120, SAMC1, TSB2, AT2G47780, AT1G04800, AT3G15830, AT4G29600, AT1G06590, AT3G27027, AT4G30150, AT5G48460, ACLA-1, AT5G65300,
AT5G65530, BT2, ATG8B, AT2G21440, AT3G62000, HVA22G, XT2, AT5G26700, AT5G27980, AT1G56120, AT3G58800, AT1G58245, AT1G32385, AT4G05460, AT5G43695, AT4G03370, AT4G05360, AT1G11160, KUP10, AT1G70209, AT5G66970, ERF-1, AT2G32210, AT3G24000, WAK3,
AT3G18510, AT5G15060, CRN, AT3G56130, STP6, AT4G28260, AT3G60805, EOL2, AT3G23370, AT5G40020, AT3G44280, RGF9, AT4G13760, AT4G22214, AT1G42525, AT2G33550, NF-YB10, AT4G22650, AT1G26761, CML42, AT1G22750, AT5G07710, APT4, SUR1, AT4G23840,
CPNIFS, AT3G11160, AT5G03900, ATL43, AT1G13810, AT4G20080, AT2G27229, SUVR4, AT5G63190, AT1G01210, AT1G47900, ARR6, AT3G44704, AT5G49200, AT5G40250, AT5G60548, DNMT2, CIPK2, Mfl1, SAR1B, AT4G38820, AT1G67590, GGPS1, RDUF1, AT2G24834,
AT2G25270, MYB33, SAM1, AT5G37490, BHLH100, TET17, GLIP2, AT4G01915, LSH2, AT5G19590, AT2G28330, GASA5, AT5G48240, AT2G30320, AT1G19110, ABCG43, AIR9, AT3G26990, DGK7, AT3G14452, AT5G56410, AT1G21920, AT1G21530, ABCB16, AT4G09130,
AT1G51310, AT3G04300, NIP5;1, AT1G65180, AT3G19810, AT2G30430, SNF7.1, AT3G53890, SERAT1;1, OTP80, CYCB2;3, SNAP33, AT1G36970, OPT6, AT4G37480, GAMT1, GAE2, NPSN12, AT5G59990, AT4G32190, cdc2cAt, AT2G12900, GRF12, AT3G08490, AT5G48560,
AT2G31018, AT2G41410, AT3G42150, KCS11, AT1G12650, PRS3, AT3G49060, AT5G03620, AT4G19191, AOS, AT4G18400, AT5G57270, AT3G51400, AT1G23450, AT1G58242, AT3G62710, AT3G24150, WAT1, AT3G50180, AT2G33255, SYP132, HGPT, HA9, PAO5, AT1G80530,
AGP7, AT3G22510, AT1G21928, AT1G25400, AT2G40660, AT1G77855, AT1G12244, RAC3, UBQ9, PMT1, RABH1a, AT5G55670, PYR4, AT4G19970, KNAT7, AT4G09830, MAP1B, emb2458, AT5G56075, AT5G12950, AT2G28940, AT2G24140, AT3G27200, UBC22, AT4G22635,
AT1G05910, AT2G10950, WAVH2, ACD11, AT2G28450, CPC, AT2G20720, AT2G04620, CAD9, AT1G70100, AT1G73760, AT3G59130, GNL2, AT1G27180, AT2G29590, KRP6, AT1G70340, ABCB29, AT1G04770, TPS21, AT2G17210, TBL7, AT5G37200, WEB1, AT5G65380,
AT3G23040, OPT4, AT2G44710, AT2G14846, AT3G26730, AT4G29950, AT5G56570, RCE1, RPS15AD, AT2G29970, ARGAH2, AT1G19115, AT1G53950, KCS18, SYP131, AT3G50300, PEX3-1, AT3G53390, VPS35A, AT1G17147, FRS9, NAC086, AT4G33585, GAMMA CA3, EXO70H7,
UMAMIT40, LFR, CHR1, ECT7, CCT2, AT1G59835, AT1G33930, AT5G17140, AT5G39493, MOT1, AT1G63080, AT5G56745, HSP60, AT1G47389, AT1G77060, AT2G24830, AT5G65580, AT1G21930, TT4, AT5G10525, BTI2, AT2G01240, AT1G44820, AT1G80910, AT3G50650,
AT3G02200, AT5G01160, AT4G34140, AT1G29680, ACR3, AT4G05136, SAUR36, AT3G13950, AT5G03500, AT2G40004, ATSAC1B, CYP71A15, AT1G14170, AT3G24080, ATCHX7, AT5G04690, QWRF4, AT1G62680, AT1G46984, AT2G05752, AT3G50200, AT2G33300, AT1G21722, CSTF77, GDPD3,
PYD1, NPY2, UMAMIT8, AT1G34770, AT4G36945, AT2G30300, SWEET16, AT3G26820, AT5G24170, AT1G64628, AT1G44125, AT5G08600, AT5G37760, MTPB1, CER3, AT1G05540, AT5G62140, AT1G76020, AT4G30380, AT2G45870, AT5G17350, AT3G60780, GAF1, AT3G60760, OEP37,
RALFL4, AT1G14688, GRP23, ESP, AT1G54920, AT2G01680, AT5G23027, HEME1, LBD25, MCM9, AT1G66090, AT4G21630, AT3G02840, FdC1, AT5G59760, AT1G74470, AT3G06170, AT1G10652, AT2G12461, AT1G76770, CP12-3, AT1G03520, AT1G46840, EXPA8, LCR63,
AT2G44578, DI19, AT5G08400, AT1G11380, ANL2, LpxD1, AT1G67910, CHI, NCED9, AT4G08510, VIM3, UBP24, SRC2, CYP71B6, AT2G25605, LAG1, AT1G10110, AT2G37020, AT4G35270, AT1G30300, AT3G24070, GAD3, AT3G42725, PANK2, DES-1-LIKE,
SVR1, AT5G52820, AT5G16700, SEC10, AT5G28910, AT1G73602, AT3G11250, SCL30, AT1G17150, AT3G46880, AT5G05020, AT3G48570, PDE320, AT2G43250, AT2G25010, RP2, LACS9, AT4G40040, AT5G42370, AT3G24210, ERL2, AT3G61270, CHX27, ckl8, RPA,
AT1G22960, AT3G48540, AT1G66080, AT4G21903, AT2G15695, AT3G24068, AT4G03405, CSY1, AT1G48830, RPI2, HEN4, AT1G75388, AT2G25910, PGR5, AT3G50695, FRB1, ERD4, AT5G13920, HTB11, AT1G76670, AT5G44300, AT1G18050, AT1G28815, AT5G41740, AT3G22240,
AT5G24080, AT1G17230, AT1G58060, AT2G40650, AT3G10430, AT2G41475, AT3G49150, AT5G25340, AT3G13226, AT1G15830, AT1G11230, AT5G57535, ADT6, EXP3, CRK3, ABCG21, PIRL3, AT3G46170, GTE8, XRN4, KAPP, AT3G25150, G4, AT1G10490, AT3G47630,
RBP47C, AT1G05170, BLH8, UGT84B1, AT1G12570, AT3G31068, PSD3, CYP79C2, AT1G56290, FLA14, CIPK26, AT4G35430, AT5G15870, AT5G58340, AT5G25820, MIR835, WPP2, AT1G73600, AT5G11620, AT4G26980, HIP1, AT3G61390, AT2G38780, AT3G49668, AT5G19250,
TUA3, AT1G64405, AT1G32172, CCB3, AT1G21540, LPPbeta, AT2G43300, AT5G64250, AT1G16489, AT2G29770, AT5G61300, AT5G23390, AT2G24470, AT1G30290, AT3G60450, CPK18, AT2G20560, AT3G27880, AT3G13435, STRS2, APY1, AT3G51350, GK-1, DAZ2, AT1G61590,
AT3G08910, AT3G03430, BCE2, UDG4, UBC1, IMPA-5, AT1G28680, AT5G56770, AT5G09800, AT1G29520, MMP, AT1G29240, AT5G13070, AT1G08170, MAPR3, AT3G45620, AT1G31730, AT3G28440, AT1G49580, AT1G52860, AT1G58070, PAP24, HCD1, REP, SWI3C,
AT4G11175, AGO1, AT4G25020, AT2G32785, AT5G14530, AT5G64650, AT4G23000, AT1G67530, AT2G37480, AT1G71000, AT1G64020, AT2G14860, AT3G21330, AT5G02590, AT5G59210, AT5G55970, CB5-B, AT5G27470, HVA22E, AT3G62840, AT2G10970, AT4G29890, MAPKKK5, PLDALPHA2, Phox2,
SPL12, MIR157c, PSF2, AT1G06360, NF-YA6, AT3G13410, AT4G26485, TET12, EXPA12, AT1G79010, WRKY47, AT5G54067, CYS2, NAC085, KAI2, AT2G28460, MYB57, AT4G28230, EXO84B, PMT2, AT3G18210, IPT7, AT4G38980, PPa5, CHX15,
CAT6, AT3G50505, AT3G15810, SUB1, AT2G13422, AT4G30900, AT1G14020, AT1G80380, AT2G43340, PERK4, AT1G11010, UGE5, TIL1, PIP1;5, AT2G47790, AT5G15430, AT1G64583, HMGB5, YCF37, ETG1, AT2G25780, AT5G08430, Pol{lambda}, BBX27, AT5G53620,
AT3G06680, CSK, PAP12, AT3G01210, ABCB22, HEMG2, AT5G65900, CRK31, LPA3, AT3G10190, CYCD1;1, AT3G23600, LPLAT1, AGL65, AT2G02061, ALMT12, CYP702A2, AT3G14740, AT4G14530, AT1G54420, AT5G55830, MGT10, SNRK2.10, AT3G18295, MSH7,
eIFiso4G1, ET2, AT2G32880, AT2G30505, SPPL3, AT3G22600, ACA10, SS3, AT1G03700, AT2G28580, AT4G18425, AT3G45710, AT5G57770, CYCD4;1, OTS2, AT2G38370, CYC1BAT, AT5G35950, AT4G21910, AT1G19490, AT3G62190, AT1G61900, GC6, AT5G25430, AT3G25855,
AT2G33280, AT4G28670, LEW3, AT5G36920, ASY1, AT5G61040, AT4G11930, ALE2, RR20, AT2G17845, AT2G05812, AT5G19670, AT5G64450, AT4G22380, AT5G66010, AT1G34360, AT5G53100, EXO70C2, NYE1, AT5G05840, MEF9, ORP1D, ATL5, AT3G10040, AT5G27300,
bZIP42, MIS12, PUM16, TBL18, SPP, AT2G14460, AT1G75510, AT5G05985, PRT1, AT1G18265, AT4G28070, AT1G11020, AT4G37022, CYCP4;1, APC1, AT5G57170, PFK3, EXT13, VPS24.2, AT4G30470, RDR2, AT4G23870, AT4G33840, AT3G22421, FH3,
HLL, AT2G02026, AT5G52690, AT1G79090, AT3G07030, AT1G19880, TEL1, PHT1;1, AT5G06330, AT3G27040, AT5G45880, AT5G49540, AT4G28068, NSH3, AT2G36140, UNE9, AT4G04980, AT1G70130, BEL10, SIP4, AT3G21490, MBD02, RALFL27, AT2G39725, AT5G24460,
AT2G46000, ACT3, AT3G27640, MYB3, AT4G10955, CYCB2;4, MPK11, AT4G10603, AT1G77620, AFB2, CLPP4, QQT2, AT1G12590, AT4G01230, TAP46, CRCK2, SUT2, GER1, ADG1, RALFL6, HCF164, AT1G35430, AT1G23710, MTHFR1, SSP4,
AT1G71690, LTO1, EXPB3, UBC7, AT5G63145, GAE6, PRR5, ZF14, AT1G16000, LCAT3, AT5G66260, AT1G02813, EGY1, AT5G42840, AT5G45730, AT5G37840, AT3G27630, AT3G15604, ACR7, AT2G39870, AT5G37210, BAG5, MIR859, D-CDES, AT2G30680,
AT1G70810, AT1G19190, NAC080, AT1G04850, AT5G18730, AT5G64790, CXIP4, AT5G41950, AT1G32530, AT5G60980, AT3G21710, OBE1, AT1G14270, AT4G26830, AT1G72620, AT1G10090, AT3G04220, AT3G41979, CBL2, ARI1, QWRF7, PAP23, MOS6, GLB1, CP1,
FAC19, WOX13, AT5G44575, CLE17, AT4G32950, AT4G04775, AT5G47900, AT3G05936, SHM1, Toc90, AT2G26380, DCI1, AT3G23310, AT2G44735, RTFL22, MED10A, AT2G47380, RBP47C', BRCA2(IV), AT1G49180, AT5G17900, INT3, J2, IAA6, RALFL8,
AT1G22700, RSH3, AT4G14342, EXO70H3, AT4G29650, AT2G22600, AT3G12410, AT3G09060, AT3G09405, AT5G19270, AT3G16750, MIR413, AGL31, AT4G35820, AT4G11730, AT3G59740, PHT1;8, BPC6, CYP81K2, AT4G29033, AT4G26582, AT2G23148, AGP22, AT5G37290, RALFL18,
AT3G42950, ABCA7, TOPP1, AT4G29035, UVI4-LIKE, AT3G66654, AT2G18940, AT1G76970, AT4G11910, AT3G13650, ILA, AT1G75600, AT3G06545, AT2G14810, AT1G34095, AT5G44820, AT3G24490, SAG21, AT1G02890, AT2G36980, DAZ3, AT3G46720, AT2G24460, AT4G17612, AT5G14440,
CFIM-25, AT1G34575, AT4G18690, AT5G26100, AT1G52660, TPS02, AT5G65166, AT3G62900, GPAT4, AT2G37130, AGAL1, RABA5E, GSL12, AT1G09160, AT2G41330, AT3G24610, AT1G58280, AT4G13960, EIF4B2, AT1G72070, AT2G14520, PAP28, AT4G33970, SYTD, AT3G48515,
AT3G10180, AT1G15640, AT1G02060, AT2G43090, AT4G22390, AT2G41610, AT1G63170, TMT1, WNK10, GA20OX2, AT4G03480, ABCE3, TIP5;1, OFP11, EXPA9, AT5G15740, RFO1, AT5G56100, ZFP4, AT1G06240, AT2G39670, MYC3, AT1G45110, ERG28, TOC75-IV,
TSA1, AT4G16610, TPPH, IMPA-8, AT4G11040, CYP79A3P, SVL2, SCD1, UGD1, IPT9, PUB39, AT5G41330, AT5G63480, SCRL18, AT5G27330, ZPR1, AT5G05600, AT4G10480, AT2G45403, AT2G18810, AT2G39782, AT4G21240, AT5G59970, AT5G50335, DWA2,
AT5G65820, AT2G17540, AT3G14431, AT3G44870, ROPGEF13, AT2G19680, AT5G46115, AT5G28500, AT1G23880, AT1G71760, AT5G26060, AT4G37608, AT4G08263, AT4G22240, CHLI1, AT3G13880, TT2, CLPB4, XXT5, AT3G55550, AT2G04520, WRKY66, MAB1, AT2G21237, ATCSLB05,
AT4G33180, AT5G25010, AT1G62190, TIFY7, AT3G50685, AT4G31110, AT2G16955, AT2G34950, SCL1, AT1G60070, APO2, AT3G14840, AT4G01920, bZIP44, AT3G09200, AT3G59070, RTFL15, AT5G46990, GDH1, AT1G61255, ALA3, TUB2, ATCHR12, SDG29, AT1G03820,
AT3G46350, AT1G16025, AT3G49080, TED7, emb1644, AT5G60310, AT3G28880, bHLH34, AT4G38660, AT3G49550, AT2G24280, AT2G24696, AT5G52150, FUS9, AT2G20330, AT4G23500, AT4G39970, AT2G04220, NDT2, AT1G47497, DAN1, AT3G56510, EMB2765, AT3G44160, CYP71A24,
AT5G52840, AT1G16020, AT5G46090, AT3G26930, AT5G06790, IDN2, AT3G15720, AT1G59960, AT2G05920, CYP705A5, AT4G18490, AT4G16630, AT5G16960, AT2G01023, AT1G55040, CDC20.5, RS31, AT5G24250, AT3G45638, AT5G56690, AT3G43590, AT5G37860, GAMMA-ADAPTIN 1, AT3G43750, AT1G64260,
AT4G13450, AT1G67635, EMB976, AT2G28570, AT5G35930, CYP77A9, AT3G51230, AT5G26070, EMB3011, AT1G61780, AT2G24340, AT4G11860, ABIL2, AT2G02720, GOA, MDAR1, KEA3, AT5G03660, AT2G17033, AT3G10090, SULTR3;1, AT1G02710, AT4G28450, AT4G03827, ACA6,
AT1G04140, SCAMP4, EMB2786, MTK, AT1G32700, AT2G41170, AT2G17880, MGH3, ABCG32, AT4G37210, AT2G44530, AT5G44572, YSL6, PDE149, NRPB1, IGPD, AT5G48020, AT4G39930, AT3G58250, NTL8, AT1G54070, CDC48C, AT5G17090, AT1G24575, AT1G34418,
AT1G10300, SP1L2, AT5G35735, AT3G13898, CYCB2;2, AT2G31730, WRKY2, AT5G12280, AT5G14560, CYP715A1, AT5G04610, AT2G43220, EDS1, AT3G01270, AT4G22485, AT2G05755, TAAC, AT1G74630, CNGC9, AT1G67790, AT5G23900, AT1G79160, FADA, AT4G24780, CLPS3,
AT2G35840, ELF4-L3, AT5G27970, EXO70D2, SHOT1, AT4G01290, AT3G23750, OGG1, AT3G07760, AT3G61826, COR15B, AT1G80780, AT1G11110, AT2G44130, AT5G64380, AT1G48440, AT1G63600, AT2G22520, AT2G44230, AGL72, ORC4, AGL94, ty2, AT3G44700, AT5G01110,
AT2G17630, AT3G17626, AT3G52980, AT3G32036, MDP40, AT3G07425, AT1G08900, TRM18, AT2G43235, RLM1, AT1G65990, AT4G24026, AT3G61829, AT1G24330, AT5G51180, TPD1, ILL1, FMO GS-OX4, AT5G58330, AT3G44850, AT2G28600, AT1G67390, AT1G27435, HDG2, CYP702A3,
SDG4, AT2G03130, AT3G27400, AT1G48430, AT4G25030, AT1G05920, DRP5A, DIR1, AAE15, AT4G30010, CDT1B, IAA15, AT2G25770, AT1G04570, AT5G42510, MIR395f, MYB52, MTP11, AT2G37362, AT1G36150, AT5G63180, XRN2, SNRK2.2, AT4G26490, AT5G42220,
PHT4;5, MYB70, PEI1, DAZ1, AT1G78310, MPK1, AT1G16480, AT1G66450, AT4G14805, 5PTASE13, ATG8C, AT1G20880, AT3G49100, AT4G08410, KUP11, AT1G23780, AT3G45670, PH1, BXL2, AT3G18420, AT1G49700, AT4G32050, AT3G13480, NAGS2, U2.3,
AT5G41490, DIM1A, MGT4, AT3G05260, PFA-DSP2, EXPB2, PFA-DSP1, MIR866, AT4G34400, TRY, AT1G29785, AT1G06250, AT1G04470, AT4G33120, AT5G17360, AT5G43660, JMJ14, ARF19, FCA, SCE1, CP12-2, FRO1, HSFA7A, AT3G01820, AT5G46595,
AT4G09649, AT4G01935, HDA7, AT1G19380, AT5G15300, UPL1, AT1G64590, AT2G35420, AT1G16220, AT5G39230, CHX26, UVR3, AT1G11360, AT1G12960, AT5G55220, AT1G66000, AT1G04171, AT5G59540, AGL52, GLE1, CUL4, AT5G51812, AT3G50860, AT1G07473, TDT,
AT1G64210, AT1G52630, AT1G57660, FLS5, AT1G78865, CPK27, AT5G65340, AT1G48840, AT5G24180, ACS9, RALFL5, AT3G17070, AT4G22753, AT3G26580, AT3G25870, NRPB8A, AT5G40500, AT2G46375, AT1G70949, VPS25, HEC2, ABCB25, AT2G17036, AT1G60460, ERL1,
AT1G25370, F3H, AT4G21770, AT5G01390, AT2G37990, KCS10, DFC, IREG3, AT5G27770, AT1G48450, AT4G31360, LQY1, AT5G02021, AT3G44970, AT5G57700, AT4G21580, AT1G28760, GLP10, MBP2, EMB1241, AGP1, AT5G14470, AT3G44450, AT4G14810, AT2G36680,
RIP2, XCT, PLP4, VAMP713, AT5G66710, NFU5, AT4G03450, TGA6, AT3G47890, BETA-OHASE 2, PnsL3, AT3G17080, AT1G76600, LTA2, AT5G55330, AT4G35510, CGLD27, AT3G49050, AT5G52420, AT4G27930, AT5G06980, AT1G04380, AT1G12845, IRE1-1, AT4G23730,
AT1G50910, PP2-A12, AT3G11402, AMSH3, AT3G55170, AT5G49840, AT4G15140, RHC2A, AT5G07570, emb2394, AT1G71430, TMT3, RABA3, AT3G16280, AT1G75360, RGP1, AT5G23760, CER9, BLI, SRF3, GTE7, AT5G64600, AT5G17795, PYL10, AT2G24960,
SIP2, MYB110, MPK3, AT2G14760, AT4G21323, AT2G31110, AT2G03980, AGT3, VEL1, AT2G37585, CYCD7;1, RHD3, AT2G17020, AT4G10360, AT5G40960, AT5G52540, DGL1, DAU2, EXO70D1, AT2G37555, sks8, MYBR1, AT2G47530, AT2G21990, ILR1,
AT2G47370, RPL23AA, AT3G16760, AT1G66100, PyrD, GLY1, AT4G16720, TRM26, SK13, EXPA10, AT1G80440, AT1G76880, AT4G02655, AT4G00695, PRX52, AT1G57830, DEG10, AT3G18291, AT4G20250, PIP1A, RBP47B, AT2G44198, ATB BETA, PNC2, AT1G33110,
AT4G22235, AT2G33390, AT5G64541, AT5G01760, AT1G04840, DFD, AT1G61420, AT5G47710, SIB2, AT4G08210, AT5G39200, AT1G30590, AT1G14260, AT5G14330, AT4G01930, CYP710A1, AT1G17630, AT1G47830, AT5G04160, ABCG23, AT5G40630, KCS13, AT1G50760, AT4G16220, AT5G20310,
AT3G25795, AT5G11020, ENODL14, AT2G23690, AT3G27809, AGD11, BAT1, AT3G45050, AT2G14870, SCAR4, GH9B8, AT3G23420, ROT3, GDU2, MGT9, ARP6, ABCE1, NSL1, ROPGEF1, RCI2B, AT1G35420, AT4G23960, RPT1A, AT5G39730, AT3G11180,
RLK902, AT3G12540, AT1G74460, AT2G45780, AT5G37420, PP2-A4, VIM2, AT1G28850, AT5G65180, AT2G28870, AT2G40120, RABH1e, AT5G52580, AT2G35900, IOS1, EDA32, AT2G36145, AT5G67150, AT1G27850, AT4G32930, AT5G23370, AT5G24580, AT3G45580, WRKY68, TET14,
AT2G40560, WIP2, AT3G50845, AT2G26865, AT1G03070, AT1G28350, EXO70F1, CPL3, PREP2, AT4G02010, GPP1, AT4G30990, AT4G10220, AT1G08125, EXPA14, AT1G01980, TL29, AT1G52315, FAB1D, AT2G05160, AT4G09040, Iqd4, AO4, AT4G15980, FQR1,
BFN1, GRIK2, EMB2753, TRFL1, AT2G45434, AT2G21430, SIS, AT1G53633, AT2G34190, AT1G66180, AGO4, AT1G31550, AT5G10560, TBL3, LIP1, AT5G26090, AT2G17030, Lhca5, AT4G18060, ABCI15, AT3G02740, GAUT14, AT3G01060, AT4G13330, AT5G48110,
AT2G22370, AT5G58930, FUT6, AT5G04860, AT3G10250, CYP705A24, AT4G25170, GUS2, TIC55-II, CINV2, AT2G24615, BGLU45, AT1G13608, MFP2, AT5G25790, AT3G15890, LCR36, AT3G11320, AT1G70590, DAR7, ILP1, AT1G04480, AT5G40640, PGAZAT, AT2G04930,
MEE62, EXPA17, ING1, EMB2773, MIPS1, MSP2, AT5G41860, HSK, FUT12, AT3G22010, RABC2A, PG2, AT3G09975, AT3G61389, RSL4, SBP1, MIND, AT2G34350, PUP16, TAC1, GRL, AT3G01435, CRK26, DOF4.5, AT3G08930,
AT1G02110, AT3G26590, AT1G62760, AT1G25240, AT4G40050, AT3G05400, AT1G31410, AT4G10860, AT1G06610, AT5G22050, FRO8, AT4G05150, MLO1, AT1G67855, AT5G08075, AHA10, AT1G29000, AT5G27530, AT3G15710, AT2G14080, AT2G28310, FRA1, AT5G11830, AT4G29110, AT5G07640,
AT3G50850, AT2G10975, FRS7, FBA1, AT3G55780, HSF3, AT5G40155, AT4G19860, AT3G46280, AT3G46810, AT5G28400, MIR393b, AT2G32340, HCF152, AT3G46210, AT1G33230, AT3G22053, AT3G11591, PPR2, AT1G11915, AT1G14345, MYB3R-3, AT1G67400, EXO70H1, MTM1,
AT4G00560, AT3G47836, AT2G18320, AGL97, CIPK13, AT1G25320, AT2G46420, ENODL13, WRKY46, AT5G51840, AT3G22980, MVD1, PSK2, PTR5, AT2G42320, AT4G18450, AT5G55131, AT4G17140, AT4G14600, ERD2, AT3G09450, AT3G09980, WLIM1, AT4G25090, AT4G09690,
AT4G08555, AT2G28920, AT1G03200, AAP6, TCP8, TTN7, AT5G26080, AT1G45231, AT1G71420, UF3GT, AT1G67570, AT2G36295, eIF4E3, AT1G26100, AT4G23820, AT2G14378, PLDBETA2, AT5G40970, AT2G03821, AT5G35690, APX5, ANNAT8, NAC049, AT1G01350, AT5G41580,
NHL2, MIR167d
